# hemarthrosis

Organism: Homo sapiens
Source: Harmonizome dataset DISEASES Text-mining Gene-Disease Association Evidence Scores
Set type: disease
Association: gene-disease associations from automated text-mining of biomedical literature
Measurement: association by text-mining

Genes (33):
- F8 (coagulation factor VIII)
- MSLNL (mesothelin like)
- F7 (coagulation factor VII)
- F3 (coagulation factor III, tissue factor)
- F13B (coagulation factor XIII B chain)
- F2 (coagulation factor II, thrombin)
- VWF (von Willebrand factor)
- SERPINA2 (serpin family A member 2 (gene/pseudogene))
- F13A1 (coagulation factor XIII A chain)
- CTPS1 (CTP synthase 1)
- BIN2 (bridging integrator 2)
- PTBP2 (polypyrimidine tract binding protein 2)
- LAX1 (lymphocyte transmembrane adaptor 1)
- ADGRE5 (adhesion G protein-coupled receptor E5)
- AKR7A2 (aldo-keto reductase family 7 member A2)
- F10 (coagulation factor X)
- SPARC (secreted protein acidic and cysteine rich)
- PTBP1 (polypyrimidine tract binding protein 1)
- SETD2 (SET domain containing 2, histone lysine methyltransferase)
- SETD1A (SET domain containing 1A, histone lysine methyltransferase)
- SPP1 (secreted phosphoprotein 1)
- ITGA2B (integrin subunit alpha 2b)
- RXRA (retinoid X receptor alpha)
- RELB (RELB proto-oncogene, NF-kB subunit)
- SERPINF2 (serpin family F member 2)
- POU2F3 (POU class 2 homeobox 3)
- F9 (coagulation factor IX)
- NOTCH1 (notch receptor 1)
- BGLAP (bone gamma-carboxyglutamate protein)
- KLKB1 (kallikrein B1)
- COMP (cartilage oligomeric matrix protein)
- RELA (RELA proto-oncogene, NF-kB subunit)
- TFPI (tissue factor pathway inhibitor)
